ceh-28 (Homeobox protein ceh-28)
Caenorhabditis elegans, TFLink, small- and large-scale evidence

Targets (770):
aakg-5, aars-1, abhd-12, abhd-5.2, acdh-7, acin-1, acl-6, aco-2, acs-19, adm-2, adpr-1, aha-1, ahsa-1, ain-1, aip-1, aipl-1, air-1, akap-17A, akir-1, alg-2, alg-5, algn-5, ani-1, apb-1, aps-2,
aps-3, arf-6, ari-1.1, ari-1.4, arp-1, arrd-19, arx-3, asg-2, atad-3, atf-4, atf-6, atfs-1, atg-18, atg-9, atg9, atp-1, attf-2, attf-3, attf-5, atx-2, bag-1, bath-10, bath-36, bath-40, bath-42,
bcc-1, bckd-1A, best-26, bir-1, blos-8, bmy-1, bpnt-1, bra-2, brc-1, bre-4, bre-5, btbd-10, btf-1, C51G7.1, cap-1, cap-2, cav-2, cbp-2, cccp-1, ccf-1, cct-1, cct-7, cct-8, ccz-1, cdc-48.1,
cdc-6, cdk-5, cdk-7, cdk-8, cdk-9, cebp-1, cec-1, cec-5, ced-9, ceh-100, ceh-20, ceh-38, ceh-7, cel-1, cept-2, cey-4, cfim-1, cft-1, chat-1, chd-7, chmp-7, chpf-1, cids-2, cJTB-like, ckb-4,
clec-104, clp-3, clp-6, cls-2, clsp-1, clu-1, cnb-1, cnk-1, cogc-2, cogc-6, col-104, col-147, col-38, col-45, col-71, copz-1, cox-4, cox-5A, cox-5B, cox-6B, cpf-2, cpi-1, cpi-2, cpsf-1, cpt-2,
crh-1, cup-14, cut-6, cutl-25, cyc-1, cyc-2.1, cye-1, cyn-1, cyn-10, cyn-16, cyn-3, cyn-4, cyn-7, cyp-33A1, cyp-33E2, dad-1, daf-3, dao-3, dbt-1, dcn-1, ddx-17, dgat-2, dhhc-13, dhhc-7, dhs-25,
dlc-1, dld-1, dnc-1, dnj-13, dnj-19, dnj-28, dnj-9, dnsn-1, dot-1.1, dpm-3, dpy-22, drr-2, dscc-1, dsh-2, dvc-1, dyb-1, ears-2, eat-16, ech-3, eea-1, eef-1A.1, eef-1B.1, eef-2, efl-1, efr-3,
egg-5, egl-21, egl-4, eif-3.B, eif-3.C, eif-3.E, eif-3.H, ekl-4, ekl-5, elo-8, emb-1, emc-1, eor-1, eor-2, epg-6, epg-7, epg-8, epn-1, erfa-1, erh-1, ets-6, evl-14, fah-1, fars-2, fat-3,
fbxa-127, fbxa-3, fbxa-37, fbxa-90, fbxb-61, fbxb-62, fbxb-63, fbxb-7, fbxb-85, fbxc-19, fbxc-33, fbxc-54, fcd-2, fer-1, fib-1, fic-1, fipr-21, fkb-1, fkb-2, fkb-6, fkb-7, FKBP-2, frg-1, fubl-2, fust-1,
gad-1, gcn-1, gex-3, gfi-3, gid-8, glr-6, gly-9, gmps-1, gob-1, gpap-1, gpc-2, gpi-1, grk-1, gst-20, gtf-2E2, gtf-2F2, gtf-2H3, gut-2, hach-1, haf-3, haf-4, haf-6, hal-3, ham-3, hasp-2,
hat-1, hecw-1, hex-3, hinf-1, his-1, his-11, his-2, his-3, hmg-1.1, hmg-6, hpo-29, hpo-9, hpr-17, hrpf-1, hrpk-1, hrpu-2, hsd-1, hsp-1, hsp-110, hsp-3, hsp-60, hsp-90, hsr-9, hst-2, hxk-2,
hxk-3, hyls-1, icd-2, icl-1, idhb-1, ife-2, ife-4, iff-2, ifg-1, ify-1, igdb-1, igdb-2, ikke-1, ile-2, ima-1, ima-2, imb-1, immp-2, ins-39, ints-1, ints-4, ipla-6, iscu-1, isw-1, jhdm-1,
jmjd-4, jtr-1, jun-1, kbp-4, kel-3, kgb-1, kin-10, kin-14, kin-29, klc-1, klf-3, klp-11, klp-18, knl-2, knl-3, ksr-2, lact-9, larp-5, lars-1, lem-4, lep-2, let-70, lgc-25, lgg-1, lig-4,
lin-13, lin-23, lin-28, lin-35, lin-36, lin-40, lin-49, lin-53, lin-54, lin-66, lin-7, lin-9, lir-3, lpd-6, lpd-7, lpd-9, lrk-1, lron-13, lsm-6, lsm-7, maa-1, madf-11, mafr-1, mak-2, malt-1,
mat-1, mcrs-1, mcu-1, mdf-2, mdt-19, mekk-3, mel-26, mes-3, metl-1, mev-1, mex-1, mics-1, mif-4, mig-17, mig-5, misc-1, mml-1, mog-3, mog-4, mppb-1, mrck-1, mrg-1, mrp-2, mrpl-11, mrpl-12,
mrpl-15, mrpl-28, mrpl-30, mrpl-40, mrpl-45, mrpl-55, mrps-17, mrps-28, mrps-7, mrs-2, msra-1, mtcu-2, mtm-3, mtm-9, mut-15, nap-1, nasp-2, natb-1, nbet-1, ncbp-1, ncs-2, ndk-1, nduf-2.2, nduf-7, nduf-9,
nfx-1, nfya-1, nhl-2, nhr-104, nhr-105, nhr-119, nhr-12, nhr-122, nhr-131, nhr-132, nhr-178, nhr-255, nhr-256, nhr-47, nhr-48, nhr-50, nhr-57, nhr-58, nhr-78, nhr-8, nhr-88, nhr-90, nhr-92, nifk-1, nmad-1,
nmat-2, nol-10, nos-3, npp-14, npp-19, npp-3, npp-6, npp-7, npp-8, npr-23, nra-2, nrde-2, nspc-17, nstp-6, ntl-11, ntl-4, nucb-1, nuo-1, nurf-1, ogt-1, ostf-4, otub-2, pabp-2, pafo-1, pap-1,
par-2, par-5, parn-2, parp-1, pas-4, pat-6, pcaf-1, pcf-11, pcm-1, pcmd-1, pde-12, pde-6, pdhk-2, pdi-3, pdi-6, perm-3, pes-10, pes-2.1, pes-4, pes-9, pfd-1, pfd-6, pghm-1, pha-4, phb-1,
phb-2, phip-1, pho-9, pigm-1, pigw-1, pix-1, plc-4, plp-2, plrg-1, pmk-2, pola-1, polg-1, polh-1, ppgn-1, pph-4.1, ppk-3, ppm-1.A, pqbp-1.1, pqn-20, pqn-21, pqn-27, pqn-42, pqn-70, pqn-82, praf-3,
prcc-1, pri-2, prp-19, prp-31, prp-8, prx-19, prx-5, puf-9, rab-18, rab-30, rab-5, rab-7, rad-54.L2, ral-1, ran-1, ras-2, rbc-2, rbd-1, rbg-1, rbg-3, rbm-25, rbm-39, rbm-7, rbmx-2, rbx-2,
rcor-1, rde-10, rde-2, reps-1, rfc-4, rga-1, rheb-1, rib-2, ric-3, rme-4, rnf-1, rnp-6, rol-3, rom-4, rpb-11, rpb-3, rpl-11.2, rpl-12, rpl-14, rpl-15, rpl-17, rpl-18A, rpl-21, rpl-22, rpl-23A.2,
rpl-31, rpl-35, rpl-36, rpl-36A, rpl-37A, rpl-5, rpl-6, rpl-7A, rpl-9, rpn-11, rpn-2, rpn-3, rps-12, rps-13, rps-14, rps-15A, rps-19, rps-20, rps-23, rps-26, rps-27A, rps-28, rps-4, rpsa-1, rsd-3,
rsp-6, rsr-1, rund-1, ruvb-2, sax-2, scav-3, scc-2, sco-1, scp-1, scpl-3, scyl-1, sdc-2, sec-15, sec-22, sec-24.1, sec-3, sec-61.B, sec-61.G, sek-3, sem-5, serp-1.1, set-16, set-21, set-26, set-6,
sft-4, sfxn-1.2, sgt-1, sinh-1, sip-1, sir-2.2, ska-3, skr-1, skr-21, slc-25A42, sld-2, slrp-1, sly-1, sma-10, sma-2, sma-3, sma-9, smcr-8, smg-2, smg-8, smi-1, smr-1, sms-2, snb-1, snf-10,
snf-7, snpn-1, snr-2, snx-6, sop-2, sop-3, spas-1, spcs-2, spd-1, spd-5, spe-48, sph-1, spk-1, spp-1, spr-4, spt-5, sqv-3, srd-67, sre-26, sre-50, srh-16, srh-2, srh-297, srh-76, sri-5,
sri-54, srj-26, srlf-36, srpa-68, srw-83, srz-60, ssup-72, sta-2, stau-1, sti-1, str-246, sucl-1, sup-17, sup-35, sup-36, supr-1, swsn-1, swsn-3, swsn-6, syd-2, syf-2, sym-4, syx-7, taf-11.1, taf-11.3,
tag-276, tag-280, tag-281, tag-325, tag-340, tag-65, tasp-1, tax-6, tbb-1, tbc-9, tbx-39, thoc-5, tiar-2, timm-17B.1, tipn-1, tlf-1, tln-1, tmbi-4, tmem-107, tmem-131, tom-1, tomm-20, top-2, trap-1, trap-2,
trap-3, trap-4, tre-1, trm-2A, try-5, tsen-34, ttll-4, txdc-9, txt-5, uba-1, ubc-25, ubc-26, ubc-3, ubc-8, ubc-9, ubq-1, ubq-2, ubql-1, ubxn-1, ubxn-2, uev-1, ufd-3, uggt-1, ugt-20, ugt-58,
ugt-64, ugtp-1, unc-115, unc-14, unc-16, unc-18, unc-23, unc-40, unc-50, unc-69, unc-85, urm-1, usp-39, vha-1, vha-11, vha-12, vha-15, vha-16, vig-1, vpat-1, vps-2, vps-25, vps-37, vps-4, vps-45,
vps-50, vps-51, vps-60, wdr-23, wee-1.3, wrm-1, wts-1, wwp-1, xbx-6, xnd-1, zak-1, zer-1, zfp-1, zfp-3, zhp-4, zip-1, ztf-3, zwl-1, zyg-12, zyg-8
